Organism: Homo sapiens
Source: Enrichr library DisGeNET
Set type: genes associated with a disease
Resource: https://www.disgenet.org

Genes (47):
TBX1, MIR155, GJB6, ANGPTL1, MUC4, VEGFA, SHH, GLB1, GLI3, PROX1, HIRA, MIR184, TRAM1, NTN4, NTN1, FGF2, TICAM2, VIM, NLRP1, ARVCF, EGF, COMT, ADAMTS9, ANGPT2, TMED7,
CYP1B1, RREB1, APOE, GJB2, FLT1, IRS1, VPS51, DCN, GP1BB, INSR, CEACAM1, MIR1246, SEC24C, MIR1275, COL18A1, MIR132, ITGAV, ANGPT4, JMJD1C, TMED7-TICAM2, UFD1, ICAM1

Gene list: Corneal Neovascularization
